Compound: GTP-14564
Species: Homo sapiens
Database: DSigDB
Evidence: kinase inhibitor profiling, RBC panel

Targets (1):
- FLT3 (fms related receptor tyrosine kinase 3): 12.05% of control activity at 0.5uM
